b-lymphocyte cell line
Homo sapiens, Harmonizome dataset TISSUES Text-mining Tissue Protein Expression Evidence Scores

Set type: tissue
Association: protein-tissue associations from automated text-mining of biomedical literature
Measurement: association by text-mining

Genes (650):
BCR, CD40, CD19, PDLIM7, LYN, AICDA, PAX5, HLA-A, FCER2, IL2, CD79B, SYK, CD4, CD22, HLA-DRB1, CD79A, BTK, HLA-B, IL4, C1R, IGLV7-43, CD40LG, BLK, HLA-DRB5, POU2AF1,
CENPH, AKAP17A, HLA-DRB4, BCL6, REL, CD5, CIITA, CENPC, CD72, RP9, IL2RA, HLA-DMA, HLA-DQA1, SRC, MYC, IFNA1, CD38, CD81, FCGR2B, STAT6, RFXANK, CCDC112, JAK1, JAK3, NUP153,
CD58, ICAM1, RAG2, FYN, CCND1, CD37, DMBT1, IL5, NXPE2, ACTR6, B2M, IGHV4-39, BCL2L1, PTPN11, TRAC, XRCC6, RAD51, VAV1, CENPU, ITGAL, HLA-DQB1, PAX2, CR2, FGR, TRAF3,
CD53, IL6, RFX5, CSTF2, RFX1, CXCL9, DCLRE1A, SH2D1A, BLNK, LCK, ITGA4, ATL2, EFHD2, MRAP, PTPN12, HLA-C, COLQ, TFRC, TNF, PTPRD, HLA-DPB1, LIG4, CD86, IL1A, SPI1,
TP53, TCF3, BCL2, TRAF5, CBL, MARCHF9, PLCG1, IRF4, IKBIP, CD80, CD46, RAG1, PIGO, JCHAIN, TXN, IGHV5-51, PREB, SLAMF1, MICA, VIL1, FANCD2, CD74, NKX2-3, SPIB, ICAM3,
PRDM1, LTA, JUN, IL7, IL2RG, ADA, TRAF2, TNIP2, NXPE4, TBL3, ZNF385B, GNG8, HLA-DPA1, HLA-E, AKT1, FCGR1A, CASP8, TRGV3, CENPT, DIS3L, FCRL2, MARCHF8, C1GALT1C1, RBPJ, CADM1,
RFXAP, PLCG2, CASP3, KHDRBS1, PIGA, HLA-DQB3, RASGRP1, PRKDC, RAD18, LSP1, TNFSF13B, PCDHGA12, CD9, NFKBIA, FCRLA, PCIF1, CD82, VPREB1, ATF7, PTPN3, FN1, TOMM22, NFKBIE, CD44, FCGR2A,
CD70, GRB2, XRCC3, LGALS7, FAM167A, IL10, MS4A4A, UNG, CSF2, TFDP3, PTPN6, RFTN1, CEBPG, IFITM1, NCAM1, FADD, CHL1, ARID3A, SRRM1, TNFRSF13B, HLA-DQA2, TRAF1, STAP1, TLR9, ERAP2,
IL1B, TGFB1, IL3, IL6R, DAPP1, LY9, DNASE1L3, CYBA, PTAFR, EBF1, CMC4, BRIP1, CD69, XRCC2, SSU72, WDR11, H3-3A, H3-3B, FOS, PUM3, ZCCHC7, IGKV1D-42, CLTCL1, CD34, WRN,
XBP1, PPP2R3C, GIMAP2, IGSF3, DEFB105B, TNFSF8, TEC, MCOLN2, H3-7, THY1, SUPT4H1, CD48, TRAF6, RDM1, VPREB3, HDAC11, VDAC1, CD28, CEACAM3, IGHV3-9, EGR1, BCL2L11, JAK2, NT5E, BCL2A1,
FCGR2C, IL12RB2, CTLA4, SLC41A2, MS4A6A, HDAC2, ITPR1, CD52, TF, ERVW-1, CDKN1B, TACSTD2, INS, CD2, PTPRC, POU2F2, ITGA5, IL4R, FANCC, PARP1, ZNF43, ALB, WAS, FUT7, CD55,
YY1, RELB, IGHA2, CCND2, LMAN1, CD209, TMEM176A, REV3L, FASLG, PSMB10, DNAJC14, RHD, LONP1, IGHV1-2, C4B, RELA, DHX36, CDR1, TNFSF10, MS4A8, DYNLT1, PARD3B, PLEK, NGFR, IRF7,
CFH, WDR48, TYK2, RECQL4, AHR, STAT3, DIS3, TMEM132D, USHBP1, ABL1, RAD52, DOK1, KRT84, CNTLN, FCRL5, SRSF3, MBP, STAT1, LCP2, DFFA, HLA-DOA, IGLC3, HECA, PTPN18, BAX,
C20orf144, MYG1, CASP2, CEP135, NBN, MRO, NFKBIB, IRF5, TNFRSF1A, HCG4P11, HLA-F, TLE4, CD27, IL18RAP, PNP, CEACAM1, SIGLEC10, IGLV1-50, ID2, DECR1, PPP1CA, TAF8, IPO4, CD84, A4GALT,
MAP4K1, FANCG, HCK, TMEM176B, NSD3, MAP3K1, FCRL1, CD59, SNRPA1, LGALS4, NSMCE2, CD24, HSPA9, CREB1, RNF168, KMT2A, TCF12, MYB, CNN1, VCAM1, MICB, SPPL2A, NELFCD, PRF1, CEACAM6,
CETN3, SORT1, BACH2, INPP5D, ITPR3, MED10, ITGB2, RGS1, FCAMR, SLC41A1, IL16, BST1, TMEM53, MYBL1, ITGAM, CRK, CD180, TFAP4, B3GAT1, ATM, H2AC20, H2AC18, H2AC19, FAS, CCNG2,
PERP, CPLX2, KMT5B, FANCM, CDA, SELL, NHEJ1, IKZF3, CNN2, SNRPA, CTNNBL1, HLA-DMB, SUPT5H, PSMA6, FRMD3, TREML1, CRKL, IL12B, NPRL3, PARP2, CD6, HIVEP3, SIN3A, TCL1A, MGAT3,
FGFR1, ETF1, SENP3, RUNX3, DNTT, SRSF1, RHCE, TXN2, MDGA1, MAPK14, NEDD9, AP1M2, RPLP1, TOP1, MAPK8, GPR135, TK1, CTSS, LYAR, TNFRSF8, CR1, E2F4, ICAM2, KPNA3, SMC6,
SASH1, AP2M1, IRAG2, RPS17, HRK, CD276, HRAS, NDUFA5, RAD54B, MYEF2, UBE2T, SMC5, LARS1, ZNF271P, ZHX2, CASP9, SHKBP1, IL13, GOLIM4, WARS1, CFB, CD63, KNL1, MUS81, IL21,
FDCSP, CD7, MYO1G, DNMT3B, DOK3, PRKD3, HDLBP, LMO7, DEK, NEIL3, CDK2, MARS1, CCNG1, FCSK, ERF, MAP4K5, HDAC9, MAPK1, FUT4, HLA-DOB, GSTA3, LRPAP1, KIF22, GSTA4, GSTA2,
XIAP, FANCI, PIM2, CCNF, MIR17, GSTA1, TOP3A, CLEC4M, BAK1, MAGT1, RBBP8, BCL6B, ALYREF, NR3C1, CDK5RAP2, CCL4, INPPL1, SUMO3, STAT2, TPO, CKAP2, XRCC4, MTO1, BMX, FCAR,
POLL, FLT3, DNMT1, H2BC4, H2BC7, PTPRJ, PPARGC1A, P2RX3, GABARAP, UIMC1, ZW10, RECQL5, ATRX, CD1D, CETN1, RECQL, SUMO2, TDP1, TOPBP1, TRIM24, CRB1, NUF2, USP1, SEL1L, BUB1B,
RFK, FEN1, EXOSC9, KIR2DL3, H2AX, MCPH1, INCENP, PRKD1, CETN2, ZNF79, REV1, SEM1, CENPE, CD247, UBE2N, PIK3R1, KLK15, PRIM1, REXO1L1P, CD1C, RNF34, TIA1, PIK3C3, BDKRB1, SUV39H1,
LTB4R, ERCC4, PNMA1, DICER1, SORL1, RAD21, BDKRB2, BRCA1, CHMP2A, NBPF10, PODXL, SP8, PPY, ADH4, PIN1, FABP6, CACNA1B, RAD50, TRPM7, AMFR, NONO, SERPINB8, ADH1B, HSF4, MRE11,
SP3, ME3, PLA2G2A, SMPD2, LPL, RBMS1, GYPC, PCNA, CSNK2A1, FKBP5, SRPX2, HMGA1, KAT2B, CNOT7, CASP6, EEF1A1P6, PPP1R12A, PPP1R14A, ORAI1, GCG, HPRT1, EXOSC8, HDAC3, FKBP4, LPO,
ADAMTS2, F8, CFP, NTSR1, LIG3, IFNA2, ANPEP, ELANE, PLAT, EZR, EEF1A1, PNMA2, PTS, PDGFB, PIGR, DCK, NME1-NME2, CDKN1C, CASP7, VDR, RNASE1, PLG, THRB, GC, HSF1
